Organism: Mus musculus
Source: MSigDB 2026.2.Mm, Mammalian Phenotype Ontology

Members (81):
Rad51d, Rchy1, Map3k5, Setd7, Pawr, Casp3, Noa1, Xpa, Hint1, Fadd, Perp, Dapk1, Glipr1, Tradd, Tnfrsf10b, Spout1, Dino, Map2k6, Pmaip1, Trp63, Cnpy2, Cul9, Smug1, Raf1, Cycs,
Apaf1, Bbc3, Hsf1, Eef2k, Ripk3, Spp1, Mlkl, Dph1, Ercc2, Dusp6, Casp12, Cebpb, Ero1a, Ptpn6, Endog, Dab2ip, Ppif, Nbn, Antxr1, Faf1, Ripk1, Ip6k2, Casp9, Tmub1, Mlh1,
Glrx, Trim27, Ift122, Alkbh7, Hells, Irf3, Jun, Trp53, Atm, Erp29, Antxr2, Cd44, Ddb2, Shc1, Gpx1, Mre11a, Hipk1, Mdm2, Mbd4, Stk38, Per2, Chek2, Mdm4, Eef2, Hipk2,
H1f2, Pacc1, Apex1, Eif2ak2, Stat1, Oma1

Gene list: MP_DECREASED_SENSITIVITY_TO_INDUCED_CELL_DEATH
increase in the exposure level to an agent that is required to induce cessation of function at the cellular level
Exact source: MP:0008944
